Organism: Mus musculus
Source: Rat Genome Database disease ontology annotations
Evidence codes: IAGP association of genotype and phenotype; ISO sequence orthology

Genes annotated directly (9):
- Rbx1 (ring-box 1): ISO from ClinVar PMID:28492532
- Srl (sarcalumenin): ISO from ClinVar PMID:15706485
- Ubald1 (UBA-like domain containing 1): ISO from ClinVar PMID:18688873
- Rogdi (rogdi homolog): ISO from ClinVar PMID:12114483
- Crebbp (CREB binding protein): IAGP from MouseDO; IAGP PMID:10673499; ISO from CTD; 3 more
- Pam16 (presequence translocase-asssociated motor 16): ISO from ClinVar PMID:12114483
- Xpnpep3 (X-prolyl aminopeptidase 3, mitochondrial): ISO from ClinVar PMID:15706485
- Ep300 (E1A binding protein p300): ISO from CTD; ISO from OMIM; ISO from ClinVar PMID:10700188; 3 more
- Adcy9 (adenylate cyclase 9): ISO from ClinVar PMID:15706485

Further genes annotated to more specific terms (3):
- Kmt2a (lysine (K)-specific methyltransferase 2A)
- Kmt2d (lysine (K)-specific methyltransferase 2D)
- Asxl1 (ASXL transcriptional regulator 1)

Disease: Rubinstein-Taybi syndrome
A syndrome characterized by short stature, moderate to sever intellectual disability, distinctive facial features and broad thumbs and first toes.
Identifier: DOID:1933
Synonyms: broad thumb-hallux syndrome; broad thumbs and great toes, characteristic facies, and impaired intellectual development; broad thumbs and great toes, characteristic facies, and mental retardation; CREBBP-RELATED CONDITION; CREBBP-RELATED DISORDER; RSTS
Parent terms: is a autosomal dominant disease; is a chromosomal deletion syndrome; is a intellectual disability; is a dysostosis; is a Multiple Abnormalities; is a Craniofacial Abnormalities
Child terms with annotated genes: Rubinstein Taybi like Syndrome (3)
